Organism: Homo sapiens
Source: DSigDB
Evidence: text mining of abstracts

Genes named with it (2):
- RNASEH2A (ribonuclease H2 subunit A): PMID 22117551, 22351517, 22351517, 22351517, 24024985, 24024985
- RHO (rhodopsin): PMID 20220055, 23590151, 20104938, 22048009, 21813090, 22913868

Compound: FLUOCINOLONE ACETONIDE
